# osteosarcoma

Organism: Homo sapiens
Source: Harmonizome dataset DISEASES Text-mining Gene-Disease Association Evidence Scores
Set type: disease
Association: gene-disease associations from automated text-mining of biomedical literature
Measurement: association by text-mining

A sarcoma originating in bone-forming cells, affecting the ends of long bones. It is the most common and most malignant of sarcomas of the bones, and occurs chiefly among 10- to 25-year-old youths. (From Stedman, 25th ed). A malignant mesenchymal tumor arising from the bone.|A usually aggressive malignant bone-forming mesenchymal tumor, predominantly affecting adolescents and young adults. It usually involves bones and less frequently extraosseous sites. It often involves the long bones (particularly distal femur, proximal tibia, and proximal humerus). Pain with or without a palpable mass is the most frequent clinical symptom. It may spread to other anatomic sites, particularly the lungs. (Experimental Factor Ontology, EFO_0000637)

Genes (323):
ALPG, ALPP, ALPL, CYP4V2, COPS3, RUNX2, MDM2, TP53, GID4, EZR, PLXDC1, BGLAP, CDC5L, ENPP4, MMP2, CASP3, PRPSAP2, RECQL4, SPARC, RB1, BMP2, GNB2, FOS, SNHG29, CCN1,
C20orf144, MDGA1, CDK4, MMP9, TP53RK, CLEC2D, PPP1R15A, ARHGAP44, SP7, SKA2, SPP1, ROCK1P1, ARPC5L, ROCK1, PTH, CDH4, CD99, IBSP, FZD1, DHFR, MGRN1, S100A4, ST20, JUN, RASD1,
CAPRIN1, SOX9, AKT1, ZNF395, NMT2, BAX, ERRFI1, CCNB3, MBOAT2, EWSR1, ARHGEF2, BIRC5, OS9, MMS19, RPL7A, IGF1R, MAP3K5, CASP9, RANGRF, TNFSF10, IGF1, THBS3, GRM4, CCN3, CDKN2A,
EBF2, MTX2, ACP3, FAXDC2, WNT1, CHST2, CTSF, SULT1A3, MED19, TBR1, SELENOO, CDH2, IHH, SCIN, ANXA10, ST7, VEGFA, CDH11, ING2, SELENOM, CCNB1, CREB3L1, NFKBIE, WNT3A, RASGRP3,
RHOBTB2, FN1, ROR2, CASP8, TNFRSF11B, EPHA2, ABCB1, IRX2, EMILIN1, NOTCH1, MIR181C, NANOG, MAPK13, NOL9, ERBB2, CACYBP, ACTG2, TNFSF11, MAP2K4, FASLG, TUSC3, PHLDA2, HBA2, PTPRC, ING3,
NHP2, SOX2, CCN2, BRD7, USP6, ZEB1, MMP1, SPARCL1, TERF1, PLK1, DKK3, HOXB3, MIR217, FADD, FAU, CD226, RYK, MIR210, STAT3, CCND1, SRC, CCR1, RB1CC1, HBA1, LRP5,
RBBP9, TRIP10, MTDH, DYRK1B, FRZB, KYNU, ANXA2, ATXN3, COPA, WWOX, HES1, GAK, CALCR, CASP6, GNRH2, TAS1R1, HOXC6, RBPJ, MMP7, EFNB3, FOSL1, AXIN2, WNT5B, ECT2, IGFBP5,
TIMP1, ATG7, PCNA, TPR, SULT1A4, SLC1A3, COL5A2, ZEB2, CCND2, ADD3, PRND, RRAS, RDX, PHEX, IMPDH2, ZFX, MOGS, GDF2, MAPK7, KDR, ENO2, PRKCD, CALD1, WASF3, ERCC5,
AATF, TIMP2, CDK1, PDCD5, PEG3, MXI1, CD44, MTOR, CDC25C, GLS, TGFB2, COL18A1, NFKB2, NOTCH2, CD34, NOTCH2NLA, MMP14, MIR15B, WNT5A, SOS1, MSN, HSP90AA1, TERF2, EGFR, DYNC1H1,
MT2A, ILK, ABCG2, LIN28B, TOP2B, DLC1, NGDN, BGN, SATB1, TNC, HOPX, EPHA3, MIR214, NRP2, CCNG1, BCL2A1, TNXB, ULK1, CXCL12, NOG, HMGB1, ING1, WNT7A, MTHFD1, SLC19A1,
RING1, POLL, TINF2, CHMP2A, DUX4L8, BCOR, DUX4L6, LGALS1, SYP, FLI1, KRT8, WDFY2, FABP3, PDLIM7, IGF2, GNAS, MDM4, CYCS, SCN2A, CD163, APC, MYC, FLAD1, LOX, AURKA,
GADD45G, GUSB, CTSB, IGFBP3, SEBOX, GLI2, PDGFRA, YBX1, CTTN, PTHLH, PDGFRB, IGFBP2, TOP2A, GHR, GPX3, GLI1, ATRX, HRAS, DCN, PTER, GAS7, KRT20, STARD13, SATB2, NFATC2,
PDGFB, CRYAB, IDH2, IDH1, FUT4, KRT7, CHD1L, CSF3, DNMT3B, TTR, CXCL6, PXN, MB, TOP1, TAGLN, B3GAT1, F8, GFAP, WT1, PROS1, MUC4, ATP12A, ATP4A
